Drugs and their targets in the Therapeutic Target Database (DSigDB)
Organism: Homo sapiens

CHEMBL432726: inhibitor of FOLH1
Thiol-Based Inhibitor, 7a: inhibitor of FOLH1
AGN-PC-0761LU: inhibitor of FOLH1
2-BENZYL-5-MERCAPTO-PENTANOIC ACID: inhibitor of FOLH1
Thiol-Based Inhibitor, 7c: inhibitor of FOLH1
2-Hydroxycarbamoylmethyl-pentanedioic acid: inhibitor of FOLH1
AGN-PC-00DQ9U: inhibitor of FOLH1
CHEMBL60317: inhibitor of FOLH1
AGN-PC-00CFMU: inhibitor of FOLH1
2-(2-CARBOXY-5-MERCAPTO-PENTYL)-BENZOIC ACID: inhibitor of FOLH1
CHEMBL433298: inhibitor of FOLH1
AGN-PC-0BEORH: inhibitor of FOLH1; drug s of FOLH1
AGN-PC-00EAAD: inhibitor of FOLH1
CHEMBL61882: inhibitor of FOLH1
2-Mercaptomethylglutaric acid: inhibitor of FOLH1
AGN-PC-0MVD6P: inhibitor of FOLH1
Thiol-Based Inhibitor, 6c: inhibitor of FOLH1
CHEMBL302413: inhibitor of FOLH1
tetrahydrofolic acid: inhibitor of TYMS; drug s of FOLR2, FOLR3
folic acid: drug s of FOLR2, FOLR3
N-formylmethionylleucylphenylalanine: inhibitor of FPR1
Urofollitropin: drug s of FSHR
suramin: antagonist of FSHR; drug s of FSHR
METAZAMIDE: inhibitor of G6PD
EPIANDROSTERONE: inhibitor of G6PD
glycolic acid: inhibitor of G6PD
Dehydroepiandrosterone: inhibitor of G6PD
(-)-uniflorine A: inhibitor of GAA
CHEMBL478209: inhibitor of GAA
alpha-Homonojirimycin: inhibitor of GAA
Celgosivir: inhibitor of GAA; drug s of GAA
uniflorine B: inhibitor of GAA
CHEMBL574645: inhibitor of GAA
CHEMBL407337: inhibitor of GAA
Valiolamine: inhibitor of GAA
alpha-7-Deoxyhomonojirimycin: inhibitor of GAA
CHEMBL87169: inhibitor of GAA
Kotalanol: inhibitor of GAA, MGAM
SALACINOL: inhibitor of GAA, MGAM
1-DEOXYNOJIRIMYCIN: inhibitor of GAA, MGAM
